PROP1 (PROP paired-like homeobox 1)
Homo sapiens, DoRothEA, low-confidence levels D and E

Confidence scale: A (highest, curated) to E (lowest, predicted from motifs or co-expression)

Confidence E, positive mode of regulation (338):
AANAT, ABCA10, ABCA13, ABHD18, ABHD3, ABT1, ACAD10, ACKR4, ADD3, ADGRE2, ADGRV1, ADPRM, AFG1L, AGBL5, AGFG2, AGR3, AGRP, AGT, AGTR1, ALB, ALG13, ALKBH8, AMELX, AMELY, ANKEF1,
ANKRD36, AP2B1, APOD, ARHGAP32, ARIH2OS, ATP10B, ATP11B, ATP13A3, ATP5F1A, ATP6V0D2, ATXN2L, BAZ2B, BCLAF3, BTBD3, BTLA, C1orf105, C21orf58, CA1, CABLES1, CALB1, CAPNS1, CCDC198, CCDC7, CCNL1, CD320,
CD68, CDH19, CDK15, CDK19, CDS1, CEACAM6, CENPE, CEP135, CEP170, CEP70, CHN1, CHST11, CILK1, CLASP1, CLLU1, CLTRN, CLVS2, CNGB3, CNTF, CNTN5, COL11A1, COL14A1, COMMD6, CPLANE1, CREM,
CSGALNACT1, CSNK1A1, CXCL11, CXCL8, CYP20A1, DAB1, DCTN2, DDX6, DHRS2, DHX32, DICER1, DLD, DLG1, DMD, DNAH6, DNHD1, DOCK7, DRC3, DSE, DTNA, DZIP1, EBAG9, EFCAB6, ELOC, EMSY,
EOMES, ETF1, EVI2A, EVI2B, FAM110B, FAM135A, FANCD2, FASTKD3, FBXO9, FIGNL2, FN1, FRMD6, FRMPD2, GADL1, GALNT13, GBP3, GCOM1, GFM1, GJC1, GLRA2, GMNC, GPALPP1, GPR176, GULP1, H4C2,
HACE1, HDAC7, HEATR6, HFE, HMGA1, HMGCR, HOXD11, HTN3, IFNA5, IL15, IL22, IL34, IMMT, INPP4B, INTU, IPO5, IRAG1, ITGA4, ITGB7, JAKMIP1, JHY, KANK1, KCNJ14, KCTD3, KCTD4,
KIF2A, KMT2E, KRT81, KRTAP19-6, LGALS8, LNPEP, LOXHD1, LPCAT2, LRFN5, LRIT3, LRRC37A3, MACROH2A1, MAGEB16, MAP3K7, MAP4K4, MARCHF9, MARS2, MAT2A, MBD5, MEIG1, METTL24, MIA, MICAL2, MMRN1, MOAP1,
MOB1A, MTHFD2L, MTRR, MYB, MYL1, MYO9A, MYOG, NBEAL1, NEDD4L, NEK9, NINL, NLE1, NOL6, NPC1, OLFML1, OPRPN, OR10AG1, OR13A1, OR13G1, OR13H1, OR2W3, OR4A16, OR4C3, OR51F1, OR52N4,
OR52R1, OR5D13, OR6B1, OR7D4, OR8J3, OSBPL5, OSTC, OSTM1, PACRG, PALMD, PARN, PARPBP, PAX9, PBRM1, PCLO, PCMTD1, PDE7A, PICALM, PIEZO2, PJVK, PLOD2, PMFBP1, POGLUT3, POSTN, POU1F1,
POU4F1, PPARG, PPIE, PPP4R3A, PRKACB, PRKG1, PROX2, PSKH1, PSMG4, PTCD3, PTPRK, PYDC1, QPCTL, QSER1, RAD51AP2, RALGAPA2, RAP1B, RARA, RBBP9, RBL2, RBM17, RECK, RFTN1, RIPOR3, RIT2,
RNF10, RNF19A, RNF24, RNLS, RPS19BP1, RPS27A, RPS4Y1, RS1, SAMD9, SAMD9L, SBDS, SCHIP1, SCMH1, SCN3A, SCP2, SEC14L1, SENP7, SETDB2, SH3YL1, SHISA5, SHOX2, SLC17A2, SLC1A3, SLC46A3, SLC5A12,
SLC71A2, SMARCAD1, SMG6, SMIM8, SPAST, SPATA7, SPEF2, SPTBN1, SQOR, ST18, STARD3NL, STON2, SYTL5, TACC2, TAF7L, TAFA2, TAS2R39, TBC1D5, TBR1, TCF12, TCF4, TGFBR3, TKTL2, TMC3, TMEM212,
TMPRSS11B, TMPRSS11E, TMPRSS15, TNKS, TPD52, TRIM36, TRMT9B, TRMU, TSTD3P, TTC39B, TXNRD1, TYW1, TYW1B, UNC5CL, USP3, UVRAG, VANGL2, VDAC3, VN1R4, VOPP1, VPS13A, WTAP, XPO1, YKT6, ZFR,
ZFYVE16, ZMYM5, ZNF181, ZNF215, ZNF219, ZNF541, ZNF554, ZNF587, ZNF619, ZNF680, ZNG1E, ZNG1F, ZSCAN10
